Organism: Homo sapiens
Source: ChEA3, ReMap ChIP-seq library
Content: genes near the strongest ChIP-seq peaks of the factor, merged over experiments

Putative targets (357):
MIR137 ZFAS1 MOB3A TMTC4 POFUT4 NUDT5 ATL2 FBF1 ATF6 RICTOR UQCC1 RFC2 CYP2R1 YARS1 MYLK ST3GAL6-AS1 SEPHS1 ZMPSTE24 IZUMO4 OSTF1 ITM2C ZNFX1 GPR39 CDC123 ABCC4
BMPR1A BTG1 PTPN1 RPS14 STK10 FUCA2 SPPL2A UBQLN1 SAC3D1 ESYT2 TBC1D4 IQCN CST3 NMRK1 ECI1 TIPRL ERI1 ST3GAL6 MSRA TMEM59 ZNF7 PTPRG SNORD12C TCEANC2 MICAL3
TMEM179B TMEM9 PDLIM4 MIR2682 REX1BD SLC30A1 LINC01730 ADPGK-AS1 PPP1R12C MMAA ABCA15P CRYM MIRLET7I LINC01465 FATE1 MIR4781 EIF4EBP2 RRAD S100PBP MT2A ADPGK SNORD12B SNORD12 SEC24D STRIP1
OPLAH ITGB2 MIR6748 SH3BP2 KLHL30 MAFK LINC01619 MIR6846 RN7SL251P NPEPL1 MIR137HG CYP1B1-AS1 MIDN EFCAB9 TMEM223 LINC01634 DLX2 DLX2-DT MIR6514 PLXNA1 KANK2 IL18 JUND CIRBP MIR7975
ARHGAP4 NAA10 MIR3188 CIAO2B CES2 ITGB2-AS1 CDH16 OLFM2 RNY3P8 RNU6-175P CHCHD1 TEX12 RMDN2-AS1 B3GNT3 ATP5F1D PIEZO1 MIR4462 LINC01547 SMPD5 SLX9 SCX GSTM4 TMCO2 DLX1 CALCB
AP5S1 TRIM29 ZSWIM8 BOP1 HSF1 SNX15 KLHL30-AS1 SMOX SYNPO2 KCNE1 CBARP ATP5MG RNA5SP288 COL5A1 MIR7112 FCN2 TAF6L RASD1 DNASE1L2 RENBP DUSP12 RNPS1 MIR3936HG ERFE SLC22A5
EGFLAM-AS3 NAALADL1 MT3 MIR551A CIRBP-AS1 UBA52 BCO2 TMEM59L EXOSC4 CRLF1 LINC02881 MIR3677 MT1E MIR6847 TALDO1 PINK1 MIR6084 C6orf132 NXF1 MIR940 IGFN1 CLMP LINC02491 KMT2A CDC25B
CENPB GDF5-AS1 CEBPG CNGA2 GARNL3 MIR3936 DEAF1 GPAA1 FCN1 PRRG3 BCAR1 FAM174C UBC MIR6879 MIR4717 LRRC20 PRR12 CARINH GNAT2 PTGES GSTM2 NOSIP MIR5188 POLR2G CDA
RRAS PHACTR2 AVPR2 TOR1B MT1M SPEF1 COL5A1-AS1 BIN1 CTRB1 DYNC2I1 PDE4C TMEM184A COMMD5 ARL2-SNX15 ARL2 SH2D6 SCAF1 CAPG AMPD2 ZNF517 SEC24C E4F1 ANXA5 CDT1 ZSWIM8-AS1
RNU6-118P INTS1 RNU6-474P CDC42EP4 RN7SL466P KXD1 RNU6-1196P CST9 MT1A ZBTB3 GUCA1A TMEM80 CYP1B1 TNNT1 NALCN-AS1 EFNA2 EPS8L2 FAM216B CES3 PRRG2 RPL8 CYC1 RNY4P27 LDLRAD1 MIR6850
TGM2 CLIP2 MED9 MRPL38 SPC24 NDST1 NDST1-AS1 SLC22A4 RN7SL263P ALX3 PSMG3-AS1 P4HA2 RNU6-558P FCHO1 INSL3 PGP PSMG3 CD74 APRT PINK1-AS TEN1 TEN1-CDK3 CTRB2 ACOX1 OAF
EGFLAM-AS4 RNU6-927P KCNMA1-AS3 ADISSP CTSH MAVS ZNF34 NDST2 MIR6848 BRICD5 TNIP2 HCFC1-AS1 TNNI3 STX16-NPEPL1 MT4 RNU6-758P STX16 RN7SL395P MIR3074 RNA5SP492 GPR161 ESPNL L1CAM MIR1289-1 NODAL
MIR27B RN7SL155P MIR23B GDF5 MIR648 CDCA5 ZFPL1 CEP250 ASCL5 TSPYL6 HCFC1 MAF1 TRIM65 GSTM1 TMEM187 BATF2 EPS8L1 FCRLB MIR197 MIR3689F RDH13 MIR3689E MKNK2 FKBP8 STX5
MT1B RNU7-172P MIR3689D2 MIR4660 MIR3689B ANGPTL8 PHYH MIR3689D1 BCR MIR3689A SFT2D2 MIR3689C TOR1A WDR97 DDOST SHARPIN KLHL26 MLST8 ADD1 ATP2B4 PARP10 VPS51 RN7SL672P CATSPERH LINC01397
LSM4 SPATC1 PDP2 DHX37 DGAT1 GATD1 AHCYL1

Transcription factor: ZNF165 (zinc finger protein 165)
